# intracellular sodium-activated potassium channel activity

Organism: Canis lupus familiaris
Source: Gene Ontology annotations
Aspect: molecular function
Evidence codes: IBA biological aspect of ancestor; IEA electronic annotation

Enables the transmembrane transfer of potassium by a channel that opens in response to stimulus by a sodium ion or ions. Transport by a channel involves facilitated diffusion of a solute (by an energy-independent process) involving passage through a transmembrane aqueous pore or channel, without evidence for a carrier-mediated mechanism. Sodium activated potassium channels have distinctive properties, including a large single channel conductance, subconductance states, and a block of single channel currents at positive potentials, similar to inward rectification.

Genes annotated directly (2):
- KCNT2 (potassium sodium-activated channel subfamily T member 2): enables, IBA; IEA
- KCNT1 (potassium sodium-activated channel subfamily T member 1): enables, IEA

Identifier: GO:0005228
Synonyms: intracellular sodium activated potassium channel activity
Parent terms: is a potassium channel activity; is a monoatomic ion-gated channel activity; is a ligand-gated monoatomic cation channel activity
